Organism: Saccharomyces cerevisiae S288C
Source: Alliance of Genome Resources disease annotations
Evidence codes: IEA electronic annotation

Associated genes (1):
- SEC31 (Sec31p): implicated via orthology, IEA based on SEC31A (Hsa), Sec31 (Dme)

Disease: Halperin-Birk syndrome
A syndrome characterized by structural brain defects, spastic quadriplegia with multiple contractures, profound developmental delay, seizures, dysmorphism, cataract, and optic nerve atrophy that has material basis in homozygous mutation in the SEC31A gene on chromosome 4q21.22.
Identifier: DOID:0070539
Synonyms: HLBKS; NEDSOSB; neurodevelopmental disorder with spastic quadriplegia, optic atrophy, seizures, and structural brain anomalies; SEC31A-RELATED CONDITION
Parent terms: is a autosomal recessive disease; is a spastic quadriplegic cerebral palsy; is a epilepsy; is a syndrome; is a optic atrophy; is a Neurodevelopmental Disorders
